# ARO80 (Aro80p)

Organism: Saccharomyces cerevisiae
Source: TFLink, small- and large-scale evidence

Targets (381):
ABP140, ACB1, ADH1, ADH2, ADH5, AGA1, AGA2, AHC2, AIM17, AIM24, AIM45, AKR2, ALG14, ARF2, ARG1, ARH1, ARO10, ARO80, ARO9, ASK1, ATC1, ATH1, ATP15, ATP17, ATP18,
ATP19, ATP20, ATX1, AVT3, BAP3, BAR1, BAT1, BAT2, BCS1, BUD21, BUD27, BUD28, BYE1, CAF20, CBF2, CCL1, CCT8, CDC19, CDC31, CDS1, CFD1, CMP2, COS7, CSN9, CTF13,
CTM1, CUP1-1, CUP1-2, CYS3, CYS4, DAP1, DCP2, DFR1, DIC1, DJP1, DNL4, DSE2, DUS4, DXO1, EBP2, ELF1, EMC5, EMC6, ENO1, ENO2, EPT1, ERG24, ERG4, ERG9, ERR1,
ERR2, ERR3, ERV15, ESBP6, FAF1, FAR11, FAR7, FCF2, FCY1, FKS1, FLC2, FRQ1, FUI1, FUN26, FUS1, FYV5, FYV7, GAA1, GAS2, GAS4, GEP3, GIS1, GIS2, GLE1, GPA1,
GPX2, GSP1, GYL1, HEM13, HES1, HHF1, HKR1, HMLALPHA1, HMLALPHA2, HMRA1, HRQ1, HSP10, HSP42, HXT1, IOC4, IPI3, IPP1, ISF1, ISU2, IXR1, KEX1, KRE6, KRI1, LCL2, LEU1,
LEU2, LHS1, LIN1, LPX1, LSC2, LSM2, LSM5, LSM6, LSM7, LYS20, LYS21, MATALPHA1, MCT1, MDH2, MEK1, MET17, MF(ALPHA)1, MF(ALPHA)2, MFA1, MIC12, MIP6, MMS2, MNN1, MNR2, MOT2,
MPS2, MRP17, MRP21, MRPL24, MRPL33, MRPL37, MRPL39, MRPS8, MSA2, MUP3, NAF1, NOP10, NOP15, NOP4, NOP53, NOP8, NPR2, NUF2, NUP42, OAC1, OLI1, OST2, PDA1, PET111, PEX12,
PEX5, PGA2, PGI1, PGK1, PHM6, PHO2, PHO85, PIR1, PIR3, PMI40, POP5, POP6, POP8, PPH3, PRB1, PRM1, PRP18, PRR1, PRY2, PSR1, PUB1, PUS7, PXR1, PYK2, RAD53,
RAD57, RBG2, RBL2, RDL1, REC104, RGA2, RIB4, RIB5, RIM1, RIM101, RIM21, RLM1, RMA1, RMD1, RPA12, RPA34, RPB10, RPB9, RPC10, RPL22A, RPL24A, RPL24B, RPL25, RPL26A, RPL26B,
RPL27A, RPL29, RPL31A, RPL33A, RPL33B, RPL35A, RPL35B, RPL36A, RPL37A, RPL37B, RPL41A, RPL41B, RPL42A, RPL42B, RPL43A, RPL43B, RPL4A, RPL7B, RPL8A, RPN13, RPP0, RPP1A, RPP2B, RPS10B, RPS17B,
RPS1B, RPS21A, RPS21B, RPS22B, RPS23A, RPS24B, RPS25B, RPS26B, RPS27A, RPS27B, RPS29A, RPS29B, RPS30A, RPS30B, RPS6A, RRD1, RRG7, RRI2, RRP36, RRP7, RRT12, RRT14, RSM19, RTC6, RTT103,
SAD1, SAG1, SAM2, SBH2, SCW4, SDH6, SDP1, SDS22, SDS3, SEC66, SEC72, SED1, SFK1, SFM1, SHY1, SIP4, SLT2, SMD3, SND2, SNF7, SNL1, SNO3, SNX3, SNZ3, SOL2,
SPB1, SPC2, SPC98, SPL2, SPS1, SPS100, SPT4, SRF1, SRL2, SSE2, STB6, STE2, STE3, STE6, SUC2, SUI1, SUI3, SWF1, SWM2, SYN8, TAH1, TDA4, TDH1, TDH2, TDH3,
TEF1, TEF4, TFG2, THR1, TIF11, TIM10, TIM11, TIM12, TIM8, TIP1, TIP20, TLG1, TMA16, TMA7, TMS1, TOA1, TOA2, TOM6, TOM7, TOP3, TRM44, TRX1, TRX2, TSR3, TUB2,
TVP18, TWF1, TY3B-I, TY5A, TYS1, TYW1, UBC7, UBX3, ULI1, URA1, URA3, URA4, URM1, UTH1, UTR2, VID24, VIK1, VMA9, VMS1, VPS74, WSS1, YAK1, YAP1, YAR1, YBT1,
YCK1, YRA1, YSY6, ZEO1, ZPR1, ZUO1
